Organism: Mus musculus
Source: Enrichr library MGI Mammalian Phenotype Level 4 2024
Set type: genes associated with a phenotype
Resource: http://www.informatics.jax.org/

Genes (9):
- Adamts10 (ADAM metallopeptidase with thrombospondin type 1 motif 10)
- Atf4 (activating transcription factor 4)
- Col18a1 (collagen, type XVIII, alpha 1)
- Foxe3 (forkhead box E3)
- Gas1 (growth arrest specific 1)
- Lmx1b (LIM homeobox transcription factor 1 beta)
- Loxl1 (lysyl oxidase-like 1)
- Mitf (melanogenesis associated transcription factor)
- Spns2 (SPNS lysolipid transporter 2, sphingosine-1-phosphate)

Set: Abnormal Ciliary Body Morphology MP:0005099
